Organism: Homo sapiens
Source: ChEA3 tissue library, retina
Content: genes co-expressed with the factor in samples of this tissue

Co-expressed genes (300):
CASZ1, DSCAML1, MAK, KCNB1, NEURL1, TTLL5, PHC3, PSD, MEF2C, TULP1, FAM222A, DPF3, PLA2G4C, NIM1K, GNB5, ZNF483, FRMPD2, SLC24A4, LRIT2, ANKRD33, CAMK1D, GABRG3, PACSIN1, ZNF875, JAKMIP1,
RP1L1, PLCD4, RTN4RL1, PPIP5K1, AGAP1, ZNF385B, UBE2QL1, STK35, LRRC4C, PDE6C, RAX2, POU6F1, PRCD, EIF4E1B, PCBP3, AMPH, HPCAL4, HCN1, PPP2R2B, RDH8, LRIT1, CYTH1, MTUS1, MADD, BICDL1,
PAIP2B, ELMOD1, ZC3H6, PLEKHB1, USP2, NTNG2, COBLL1, GUCA1C, FRMPD1, CIPC, PLXDC1, SNAP25, SGIP1, NCOA1, DNM1, NRL, CNGB1, LHFPL4, GOLGA1, MYL4, TMEM108, ASB8, DNAJC6, PDE6G, TRAC,
CACNB2, OR13J1, DTNBP1, PCARE, JPH3, ABCG4, FRMPD2B, GAD1, ALMS1, ENO2, ESPN, GNAZ, MT3, GRM1, PLEKHM3, LRTM1, TAFA3, CEP120, ATXN1, JMJD1C, PROM1, TRAJ49, BSPRY, SEPTIN4, KLHL8,
DIRAS2, SLC8A3, GUCY2D, NSF, HIPK1, SLC12A5, PDZPH1P, SCAMP5, LRTM2, TRAJ41, ZFR2, NRTN, KCNH2, BICRAL, FBXO36, GLB1L2, TOGARAM1, RGS9BP, MEGF11, AMIGO1, SNCB, LHFPL3, CHRNA2, GRK7, SLC24A2,
CAMTA1, VOPP1, HS3ST3B1, SLC1A7, TMCC2, SYNGR1, WDR20, GABRG2, TNRC6C, SH3GL2, EML6, ARR3, BBOF1, GABRR1, NAPB, CAMK2B, ALPL, CABP4, TMEM138, CNTNAP2, RTBDN, TRAJ40, KCNIP2, AANAT, HLF,
ARHGEF11, PDE6B, TRAJ30, VPS37A, CACNA2D4, CPLX3, AGT, GPATCH11, CABP1, FAM161B, SAMD8, PWWP2A, SNAP91, LGALSL, RP5-1187M17.10, PDE4DIP, PKP1, CPNE6, PTPRN, PODXL, DLGAP2, ARHGAP32, OPN1SW, ATP8A2, ALDOC,
ARSG, ROM1, MARCHF9, OPN1LW, NDNF, KLHL11, CFC1, MAP3K13, DRD1, IMPDH1, RORA, SLC6A1, LBHD1, OPN1MW3, SPINK4, PPARGC1B, SLC32A1, MAPDA, GRK1, SLC17A7, RP11-23J9.3, RASGRP1, GAREM1, EFR3A, KCNJ14,
MTMR7, GPR137B, ARL3, DNAJC27, GPR155, GNAT1, DNM3, PRPH2, EZH1, ANO2, STX3, PANK4, DCLK3, RP11-624J6.2, RPGRIP1, TSPAN7, FAM76A, SAMD15, MCUR1, SLC24A1, RP11-169I9.2, PLCG2, WIF1, TNR, OR6B3,
RGS9, GUCA1A, ATP6V0A1, HPCA, SLC34A1, PLCXD2, UNC13C, C2CD2, PDZD2, FMN1, MAP7, RCVRN, CNRIP1, KCND3, SYT1, NXNL1, NRXN2, RASGRF1, CKB, LAMP5, PLPP7, AAK1, MAP4K1, WDR17, WNK2,
ARHGEF9, NECAP1, SLC6A6, AVL9, ANK3, RYR2, REEP2, PLCH2, FBXO16, GRAMD1B, RDH12, LMTK2, DRC3, OXR1, EPB41L2, VSTM2A, SYNDIG1L, SPEF1, RIMKLA, AFF1, SLC39A5, CCDC177, ADD1, PCSK2, GABRB3,
ABCA4, TULP4, OSBP2, TNRC6B, KCNJ10, CPEB3, SAXO5, GPR179, AP3M2, SPATA6, ADRB1, SYNPR, MAPK4, PRR35, SAMD11, GABRR2, CNTNAP5, CASQ1, STAC2, RP11-476I15.5, ABLIM2, ANKRD17, PGBD5, MEF2D, FRY

Transcription factor: AKNA (AT-hook transcription factor)
